GO term: positive regulation of CD8-positive, alpha-beta cytotoxic T cell extravasation
Species: Bos taurus
Database: Gene Ontology annotations
Description: Any process that activates or increases the frequency, rate or extent of CD8-positive, alpha-beta cytotoxic T cell extravasation.
Identifier: GO:2000454
Parent terms: is a positive regulation of CD8-positive, alpha-beta T cell extravasation; is a regulation of CD8-positive, alpha-beta cytotoxic T cell extravasation
Regulates: positively regulates CD8-positive, alpha-beta cytotoxic T cell extravasation
Aspect: biological process
Evidence codes: IEA electronic annotation; ISS sequence or structural similarity

Genes annotated directly (1):
- FADD (Fas associated via death domain): involved in, ISS; IEA
